# compartment syndrome

Organism: Rattus norvegicus
Source: Rat Genome Database disease ontology annotations
Evidence codes: ISO sequence orthology

Conditions in which increased pressure within a limited space compromises the BLOOD CIRCULATION and function of tissue within that space. Some of the causes of increased pressure are TRAUMA, tight dressings, HEMORRHAGE, and exercise. Sequelae include nerve compression (NERVE COMPRESSION SYNDROMES); PARALYSIS; and ISCHEMIC CONTRACTURE.

Genes annotated directly (1):
- Hpx (hemopexin): ISO from CTD PMID:14500188

Further genes annotated to more specific terms (1):
Hmox1

Identifier: DOID:682
Synonyms: compartmental syndrome; compartment syndromes
Parent terms: is a muscular disease; is a vascular disease; is a syndrome; is a ischemia
Child terms with annotated genes: anterior compartment syndrome (1)
